# Lumateperone

Organism: Homo sapiens
Source: Enrichr library IDG Drug Targets 2022
Set type: protein targets of a drug or compound
Resource: https://drugcentral.org/

Genes (9):
- ADRA1A (adrenoceptor alpha 1A)
- ADRA1B (adrenoceptor alpha 1B)
- DRD1 (dopamine receptor D1)
- DRD2 (dopamine receptor D2)
- DRD4 (dopamine receptor D4)
- HTR1A (5-hydroxytryptamine receptor 1A)
- HTR2A (5-hydroxytryptamine receptor 2A)
- HTR2C (5-hydroxytryptamine receptor 2C)
- SLC6A4 (solute carrier family 6 member 4)
